Set: 697
Species: Homo sapiens
Database: Harmonizome dataset GDSC Cell Line Gene Expression Profiles
Description: Human B cell precursor leukemia; established from the bone marrow of a 12-year-old boy with acute lymphoblastic leukemia (cALL) at relapse in 1979. (BRENDA Tissue and Enzyme Source Ontology, BTO_0001969)
Set type: cell line
Association: gene-cell line associations by differential expression of gene across cell lines
Measurement: gene expression by microarray

High expression (302):
DNTT, RAG2, ZNF177, TIA1, WNT16, VPS13B, ZNF140, HNRNPH1, FLI1, AKAP9, H4C4, SPAG6, TOP2B, MSH6, NGLY1, FBXO11, USP34, HPS4, TEC, MOBP, EFR3B, HMHB1, IL12RB2, PLGLA, KANK1,
MEF2C, BMI1, STK39, SRSF3, CD96, PKD2, NRIP1, CCNJ, RAG1, ITGA8, MEF2A, TXK, QRSL1, CENPC, TRHDE, SKIC3, XPO1, JMJD1C, GAB1, IRAG2, GDF2, GZMA, SERPINA2, ZNF43, NID2,
NOL11, AHSA2P, ODAD2, TSNAX, HECW1, E2F5, GHSR, GZMK, ALDH8A1, DNAI7, DYRK3, CYP2A7P1, FAM135A, BLNK, ZNF85, CLK1, E2F8, APOL5, TARBP1, MTCL1, STK38, SLC35E3, IL7R, IGHD, GOLGA1,
ZNF613, FAIM, VIPR2, IKZF2, ZNF135, LRP5L, CEP192, GYS2, BTN2A3P, SRSF11, TLE4, DOCK10, RB1, FBXW7, THOC7, HCG26, RNASEH2B, RORB, SNX16, SSBP2, PHF11, RABGAP1L, ADGRA3, VPREB1, H2AC13,
BOK, TEX12, H2BC17, MYT1L, MYB, CD58, ALDH5A1, TUBGCP3, VPREB3, DDX51, CRYGA, ZNF695, SERBP1, ASPM, ADARB2, OPRL1, TMEM131L, TRPC4, RPL10A, MLLT10, CCND3, GPR176, ACRV1, PMS1, JADE3,
FXYD7, RCOR3, MEX3C, ZNF480, RNF138, TCERG1, CSTF2T, CREBBP, AFF2, CREB1, CREBZF, TBC1D31, FGF22, TENM4, SCCPDH, ZNF253, RANBP9, CHD1, BUB3, ZNF273, MTOR, VAMP4, ARFGEF1, SDCCAG8, CLEC2D,
RBM5, ZNF184, RBMX, DDX4, LAT2, RECK, DMD, PPP1CC, RBM26, GLRA3, SYF2, CCNP, CCNT2, N4BP2L1, CTAGE1, ZNF22, CD1E, SPP2, GPLD1, PCDHA6, G6PC2, PTTG2, CCDC82, KCNK12, IGLL1,
FN3K, AGO4, HAUS6, MORN1, RS1, SLC27A2, FCMR, GALNT2, ANKS1B, TBCA, PLK4, DRD5, NR2C2, ADAM3A, PSD3, SCARF1, OCLM, CRYBB1, KCNJ5, RCBTB2, FLT1, SCD5, SNRPE, ZFY, RBBP6,
CCDC81, DPYS, SOCS2, CD207, LRCH1, MARCHF3, EDEM1, ZNF93, PTBP2, AURKB, MRPS18C, PCLAF, PDE7B, DDN, PNN, ADARB1, WDR37, MDM2, PPP3CC, TRAPPC8, SLC25A31, TAF1A, BMP2K, TMPRSS11D, SRSF7,
NFKB1, ITGA4, HMGB2, H2AC16, PAPOLG, WDR41, PTER, MDM4, DCP2, CYP2F1, TTBK2, DCK, NUP88, LRRC2, RCBTB1, PRDM8, EIF3F, DYNC1LI1, SELENOF, ELOVL5, RSBN1, TAT, PRKRA, CD5, ERG,
FLJ20712, GP1BA, GINS3, FLT3, APBB1IP, ECPAS, SLCO1C1, SNTG1, PPA1, ATF2, DKFZP434C153, ZNF329, GUCY2D, KLRA1P, CACNA1S, CHIA, CARD8, TCL1A, NT5M, STIL, MSTN, HNRNPH3, BACH2, PPIP5K2, CLPS,
CLK4, FBXO5, KDM4C, CD72, SOX18, SLAMF1, H3C8, R3HDM1, H4C2, TBR1, FNBP4, ITGAE, OMD, TERT, KCNMB1, PUM1, SEMG2, LOC202181, PALS2, YPEL1, SLC49A3, TRIM13, ZMYND8, IL21, PCDH9,
FASLG, CCNG2

Low expression (257):
MYO1C HSPBP1 EIF6 CTSD KPNA6 SMYD5 PINK1 BLCAP LANCL2 MRS2 RIN3 STXBP6 PIGO ACOT9 AGPAT1 ZBTB43 SLC25A13 SH3BP5 TINF2 MAPK6 ADAT1 BLVRA UEVLD ATP6V0C GPN2
SSH1 NPLOC4 GPKOW PCNX2 TMEM168 ABHD10 ITPRID2 AP2S1 CLN5 RPAP1 KIF3B MSRB1 CASZ1 PLEC PRKAR2A ERI2 PPP1R11 SLC36A1 ZFAND3 TPCN1 PIP4K2C ADRM1 CLPB UBE2E3 RYK
TMEM106B MITF DCTN5 RIOX2 MFN2 WDR46 OGDH TADA3 PGGT1B USP11 YIPF2 HOOK2 LYPLA2 TNFRSF10B FAM53B MASP2 PARN HECTD3 GFER GSK3B LMNA LGMN TOM1L1 ENTPD5 ACOX3
IGF2BP2 COPS7A ARFGAP1 SNX3 GCH1 BTD AVPI1 DBNDD2 HGS SLC16A6 BMPR1A STX7 DOLK FKBP4 ASL PRDM4 HES1 SLC61A1 ANXA5 COX5B XPNPEP1 UGGT2 POR GRN ANK2
NDUFS7 RAD50 MRPS18A ZNF274 ARAF DHX32 SHB MAP3K9 ATF6 YIPF1 STK38L MCOLN1 CLPTM1 NDUFB7 SMU1 FUCA1 NDUFS8 ATP6V1D SLK LAMP1 ARL4A ZNF322P1 TM9SF4 GYS1 NMT1
PPP1R13B AP5Z1 ABRAXAS2 CCDC91 COMMD9 WWC2 SLC4A1AP MRPL49 AHI1 KDM5C GLB1 ISCU AAMP ATP6V1E1 HACL2 YBX3 NRBP1 RNF167 VAT1 DYNC1LI2 GANAB ATG7 SLC38A6 PDLIM5 SNF8
ATP6V0A1 COASY TUBGCP2 VAMP8 OS9 SCAMP4 DRC4 SHPK VPS37C NDUFB2 ARFGEF2 AQP1 SEPTIN10 STK16 PTPRK DOHH PSMD3 ID1 UROD ALDH7A1 ECHS1 SPHAR NELFE ZNF106 TARBP2
AACS ZNF335 LYRM2 PAFAH2 GAK PTPA WDFY3 SYNM DUSP3 DST CLIP4 CEP164 GET3 PSMD5 ARF3 SOWAHC VAPB TNFAIP1 TACO1 PPP2R5B RNF10 GTF2H5 PLPP3 ACTB RIN2
TNFRSF25 GRIK2 SCAMP5 PIGT TXNRD3 G6PD EPN2 NSFL1C PITPNM1 IRF3 PRCP EXT1 CCND1 RAB4A RAB11FIP1 PYGB MLF2 ABI3BP ZNF668 DOCK4 PEPD UBE2M RASSF1 GFPT2 TFE3
FNBP1L QDPR DYNLT3 WASL COQ10B ELOB ARSA TRIM14 GPATCH3 GSS RAB3A CLU PHKG2 PDK2 PENK LACTB2 NAGPA PRKACA ESRRA GAREM1 UNC13B VTI1B TUBG1 EPS8 HCCS
PMF1 HLF PCSK7 MARK2 MOCS2 PKM CDC14B
